Organism: Rattus norvegicus
Source: miEAA, GO Annotations indirect mature

microRNAs (2):
rno-miR-327, rno-miR-7a-5p

microRNA set: sodium:inorganic phosphate symporter activity (GO:0015319)
